Organism: Homo sapiens
Source: ChEA3 tissue library, hematopoietic
Content: genes co-expressed with the factor in samples of this tissue

Co-expressed genes (300):
WAS, MYH9, MSN, PTK2B, MAX, CCDC97, GNAI2, WIPF1, RASGRP2, MYO18A, DGKZ, SUN2, DOCK2, CELF2, GRK2, CHTF8, NBEAL2, HCLS1, RAC2, NCKAP1L, INPP5D, TMEM183AP1, KMT2D, ARHGAP30, AC090954.5,
CDC50A, UNC13D, RP11-686D22.3, ITGA4, ARHGEF1, MARK2, ACTR2, PRR12, TMEM123, CSK, ARHGEF6, CORO1A, PPP1R18, AC018712.2, RASAL3, CCND3, MYO1F, ATP2A3, ADORA3, SRRM2, RCSD1, ACTG1, RP11-40F6.1, LGALS9, ALOX5,
SELENON, ARHGEF2, INPPL1, RAP1GAP2, KCNAB2, PPP1R9B, PARP10, TLN1, INPP5A, PRAM1, FERMT3, PFKL, ARF1P1, RP11-529H22.1, ZMIZ1, CMB9-14B22.1, TPM3, SYNGAP1, PBX2, DOCK8, RP11-738O11.13, NUMA1, PRRC2A, SELPLG, ARHGAP45,
RP11-343H5.4, ANXA9, CDCP2, SEPTIN9, PLXND1, PPP6R1, BCR, PRKAR1A, ARAP1, PPM1F, CPSF7, GRIK5, BTN1A1, GNB1, P2RY8, PREX1, TPT1, TGFB1, RP11-63K6.1, UBA1, ARRB1, HDC, IRAK3, SIPA1, HNRNPUL1,
SEPTIN6, CHST11, SORL1, DDX17, SRSF5, CIC, STK10, NOTCH1, TPP1, RIN3, RXRB, PLCB2, TBC1D10C, OR5K3, FYB1, ZNF646, ARHGAP4, RUNX1, ATG16L2, PBXIP1, LRRC47, ITGB2, RP11-420L9.2, ICAM3, SRCAP,
CICP14, SASH3, PFN1, LIMD2, OS9, TP53I11, SH3BP1, PIK3CD, WASF2, CHD3, RP11-752P2.1, STAT6, SPNS2, SMIM17, DIAPH1, SPEM1, RP11-69H14.9, CAP1, CBL, LRCH4, SYVN1, TKT, ARRB2, MTA1, WDTC1,
POLR2A, FBXL19, MAP3K11, TWF2, SCAMP2, DCAF8L1, LCP1, CNOT3, CTDSP2, MACROH2A1, NEURL4, CT45A11P, AKAP17A, TBC1D9B, PTH2, SBF1, KDM5C, SPN, NLRX1, DOK3, ZYX, RGS19, PI4KA, RPL26, GMIP,
ACTN4, CMIP, TCHP, CAPN1, MYO15B, GIT1, CAPNS1, INTS1, ADGRG5, DOK1, ZNF512B, ARHGAP9, OAS3, GRAMD4, SRPRA, CLSTN1, PLXNB2, TGOLN2, FES, TBKBP1, LPCAT2, RP11-740D6.3, SERPINB1, DYSF, ARF3,
ATXN2L, RP11-318C24.1, AC013264.1, TMEM163, FLII, RP4-816N1.8, RGL2, ISY1-RAB43, HNRNPK, PACSIN2, RGS14, TACC3, RPS6KA1, HNRNPUL2, TMC8, BLTP2, XBP1, RP11-342M3.2, LINGO3, STING1, PTPN6, FGD3, APH1A, TSC22D4, MYO1G,
BAHCC1, SLC38A10, TNRC18, B3GNT3, SLC35E2B, SF3A1, PIEZO1, MAZ, RERE, SLC18A2, ESYT2, RASA3, NCAPD2, EMB, APLP2, RP11-143E21.1, FUT7, TELO2, SH3KBP1, MBNL1, EFHD2, HLA-A, SF1, EEF2, CNPY3,
PKN1, IQGAP1, CERS2, VASP, MLYCD, HLA-E, NCF2, ZFAND5, HLA-B, TAGLN2, NOP53, LAPTM5, ACAP1, DDX39B, RNF167, GSN, WDR1, KB-1572G7.5, BRD2, CTD-2207O23.3, BIN2, TTC7A, LSM14B, ANAPC2, APAF1,
ST3GAL4, TMCO4, CD37, MBOAT7, LMTK1, RPL28, HNRNPUL2-BSCL2, GSDMD, AC131097.4, RAB37, MAPK8IP3, MYO7A, IL6R, PRKCD, CXCR4, KCNA3, SPI1, HLA-C, FSCN2, SPATC1, LRP3, AGAP2, FLNA, C11orf21, FAM78A

Transcription factor: FLI1 (Fli-1 proto-oncogene, ETS transcription factor)
